N-acylsphingosine galactosyltransferase activity
Bos taurus, Gene Ontology annotations

Catalysis of the reaction: N-acylsphing-4-enine + UDP-alpha-D-galactose = a beta-D-galactosyl-(1<->1')-N-acylsphing-4-enine + H+ + UDP.

Identifier: GO:0003851
Synonyms: 2-hydroxyacylsphingosine 1-beta-galactosyltransferase activity
Parent terms: is a UDP-galactosyltransferase activity
Aspect: molecular function
Evidence codes: IEA electronic annotation

Genes annotated directly (1):
- UGT8 (UDP glycosyltransferase 8): enables, IEA
